Organism: Homo sapiens
Source: ChEA3 tissue library, cervix
Content: genes co-expressed with the factor in samples of this tissue

Co-expressed genes (300):
RP11-351I24.3, CHIAP1, HPRT1P3, RP11-23B5.2, RP11-107G24.3, AC091180.1, AP000351.13, RP11-7G12.2, KRT18P58, AP000344.4, RP11-510M2.4, AC012078.2, CRYGC, ATOH1, AC012354.8, GAPDHP16, RPSAP22, MT-ND1, RP11-655M14.14, DGAT2L7P, OR2B7P, RP11-318C24.1, API5P1, SPANXB1, XXCOS-LUCA11.5,
SPEM2, CICP17, POM121B, MRPL57P3, BRI3P1, RP11-20D14.4, SERBP1P6, ZFP57, RP11-670E13.3, RP5-972B16.2, RP11-187C18.4, ENPP7P6, SDHCP2, RP11-479O9.3, RP11-19N8.2, SPATA3, HMGN1P12, RP5-875H3.2, PRAMEF19, ERICH4, AF186192.5, AC006355.3, RP11-667M19.4, EIF4EBP1P1, GPR25,
CREB3L1, KLHL38, RP11-19G24.2, VN1R2, SLC25A6P4, TDRD10, GDPD4, RP1-159A19.3, ALLC, HMGN1P3, SERPINC1, LRRC55, RP6-218J18.2, MARK2P6, RP11-927P21.4, RP11-485M7.1, AKAP8P1, PRSS3P4, PAX1, RP3-355L5.3, RP11-152F13.10, GAD2, VN1R42P, SYT10, BPIFA4P,
PSMC1P3, AC096582.9, RP11-684B2.3, RP5-1142J19.2, PIP5K1P1, LLNLR-304A6.2, GS1-304P7.2, RP4-559A3.7, DUSP8P5, GRAMD4P8, SAPCD2P3, RP11-307I2.1, RP11-178L8.4, TMEM89, CRIPTOP7, GNG13, RP11-760D2.13, RP11-235E17.5, TMEM151B, KCNK7, NAT8, RP1-130L23.1, HMGB3P22, CLDN24, RNPS1,
RP11-548K12.4, RP13-279N23.2, CTB-54O9.9, HSFY1, RP11-460I13.6, ZNF263, RP11-1134I14.2, CH507-42P11.2, CCDC172, TVP23CP2, GLYATL3, MTCO3P11, KMT5AP1, HMGN2P7, AMIGO3, XXBAC-B562F10.12, RPS26P8, BANF1P3, ECEL1P2, BCRP7, HMGN1P15, CES1P2, ZNF408, DGKZP1, CFAP144P1,
ASS1P12, ZNF668, AC005559.3, AC012314.19, DPY19L2P5, RAD51L3-RFFL, BTN1A1, KLK4, MTND5P15, RPL29P11, RP11-460N20.4, BRPF1, RPL26P30, RP11-2C24.5, AC005777.3, RP11-475I24.7, PPIHP1, RP11-20I23.1, OR10A3, TARM1, RP11-125F14.2, CELF3, UBQLN4P1, SPEF1, MED26,
PLCZ1, SFTA3, LAGE3P1, FIZ1, FAM86MP, SPATA2, CTD-2550O8.5, DNAJC30, RP1-85D24.1, S100A1, GPS2P2, SRRT, KIF4B, ZNF384, SMCO1, DYNLT2, ZKSCAN5, PIGHP1, SLC6A19, DUTP6, RP11-305E17.4, RP11-28B23.1, EPB42, RP11-471L13.3, RPS26P31,
AL365181.1, TRGV9, MAGEA2B, TIGD6, CPLX4, CYP2A7, BYSL, BEST4, CTD-2010I16.1, RP11-479I16.2, ANKRD26P1, ARPC5L, IGLVIVOR22-2, PHLDA3, GNB3, CFL1P2, AC004980.7, GALR2, RP11-261C10.7, SURF6, SFSWAP, RP11-200A13.3, RP11-173M1.5, RP11-603B24.2, CYP2A6,
KARS1P2, RBM15B, RP11-864I4.1, SRP68P3, HASPIN, POU3F2, LY6G5B, RP11-274B21.4, MYLK2, RHOQP1, BTBD18, ATP4A, ZNF319, RP11-321N4.5, RP11-697E2.6, FAM174C, CBX8, RP11-29H23.7, TP53TG5, PCP2, GPATCH3, ZNF576, ST7L, RP11-1109M24.12, TRIM11,
RP11-793H13.10, FAM181B, SLC25A44, ZNF16, RP4-791K14.2, AC008746.5, TSACC, H1-9P, TMOD4, KRT8P12, TUBB8P1, NKIRAS2, SEBOX, DNM1P38, RP11-744K17.8, FOXC2, RP11-347J14.4, RP11-57A19.4, ZNF296, NUP210L, NOP16, CSTF2T, AC109631.1, DNAJB8, TUBB1,
CTRL, LL0XNC01-138C3.2, H4C15, SPATA33, HMGA1P2, MAP1LC3BP1, BCAS2P2, WDR38, PEX39, TUSC2, RPS26P47, ZNF79, EIF3LP2, CDK4P1, CLPTM1L, AC073063.10, SUMO2P17, PRR3, HNRNPA1P49, POTEH, CHRNG, ATXN7L2, RP11-548K12.6, ZSCAN25, STK16,
RP11-779O18.2, TMEM95, TRIM52, DOC2GP, AC019206.1, RPL7AP65, RP11-745A24.1, ZNF530, C4orf17, PPAN, CIMAP1A, ICE2P1, RP4-612B18.3, MTND1P9, ADAM24P, LRIT3, C8orf33, RP11-98D18.7, RP11-63K6.1, RP11-638I8.1, RP13-488H8.1, PTGDR2, EIF4A3, TMPOP2, PVRIG2P

Transcription factor: DMRTC2 (DMRT like family C2)
